Organism: Homo sapiens
Source: Probes & Drugs

Targets (14):
- CTRB1 (chymotrypsinogen B1): biochemical pActivity 7.46
- CTRB2 (chymotrypsinogen B2): biochemical pActivity 7.46
- CTRC (chymotrypsin C): inhibitor; biochemical pActivity 7.46
- CTRL (chymotrypsin like): biochemical pActivity 7.46
- F11 (coagulation factor XI): inhibitor; biochemical pActivity 9.96; drug target
- F2 (coagulation factor II, thrombin): biochemical pActivity 5.92
- F7 (coagulation factor VII): biochemical pActivity 5.92
- KLKB1 (kallikrein B1): inhibitor; biochemical pActivity 7.36
- PLAT (plasminogen activator, tissue type): biochemical pActivity 5.64
- PLAU (plasminogen activator, urokinase): biochemical pActivity 5.41
- PLG (plasminogen): biochemical pActivity 5.58
- PRSS1 (serine protease 1): biochemical pActivity 6.14
- PRSS2 (serine protease 2): biochemical pActivity 6.14
- PRSS3 (serine protease 3): biochemical pActivity 6.14

Compound: MILVEXIAN
